# Narrow nasal base

Organism: Homo sapiens
Source: Human Phenotype Ontology gene annotations

Decreased distance between the attachments of the alae nasi to the face.

Genes with this phenotype in their diseases (2):
- FIG4 (FIG4 phosphoinositide 5-phosphatase): Yunis-Varon syndrome (ORPHA:3472, occasional)
- VAC14 (VAC14 component of PIKFYVE complex): Yunis-Varon syndrome (ORPHA:3472, occasional)

Identifier: HP:0012809
Synonyms: Decreased width of base of nose; Decreased width of nasal base; Narrow base of nose; Thin base of nose; Thin nasal base
Parent terms: is a Abnormal nasal base norphology
